Organism: Mus musculus
Source: Alliance of Genome Resources disease annotations
Evidence codes: IEA electronic annotation; TAS traceable author statement

Associated genes (1):
- Hnrnpu (heterogeneous nuclear ribonucleoprotein U): implicated, TAS (Hnrnpu<em1Frk>) PMID:37782669 | implicated via orthology, IEA based on HNRNPU (Hsa)

Disease: developmental and epileptic encephalopathy 54
A developmental and epileptic encephalopathy characterized by delayed psychomotor development, early-onset refractory seizures, and severe intellectual disability that has material basis in heterozygous mutation in the HNRNPU gene on chromosome 1q44.
Identifier: DOID:0080418
Synonyms: DEE54; early infantile epileptic encephalopathy 54; EIEE54
Parent terms: is a early infantile epileptic encephalopathy; is a autosomal dominant disease; is a developmental and epileptic encephalopathy
